Organism: Homo sapiens
Source: Harmonizome dataset DISEASES Text-mining Gene-Disease Association Evidence Scores
Set type: disease
Association: gene-disease associations from automated text-mining of biomedical literature
Measurement: association by text-mining

Genes (274):
RNASE3, TAS2R38, IL5, SCGB1D4, MUC5B, LTC4S, AOAH, IL1B, PTGDR2, ICAM1, KRTAP1-1, KRTAP1-3, TAS2R4, TAS2R13, TSLP, CFTR, TAS2R20, MPO, RARS1, BPIFA1, NAA50, CXCL8, CD79A, CHIA, AQP12B,
FLNC, SCGB1C1, TLR9, MMP9, CD4, TTLL1, PTGS1, MS4A2, TNF, TAS2R30, IL4, GATA3, TIMP1, CYSLTR2, DEFB4A, CCL11, SCGB1A1, PLA2G2E, TLR3, MARVELD2, IL22RA1, TGFB1, TAS2R14, SERPINB4, CYSLTR1,
TLR2, ERH, CCL28, MUC7, MMP2, HERC4, NFAM1, DCXR, FOXP3, MRC1, DNAH1, LTF, POSTN, RNASE2, CD68, CXCL5, YRDC, NPTXR, CCL8, ZRANB2, NR3C1, PNOC, PTGDS, ADGRE3, DCBLD2,
KCNMA1, ALOX5, AQP12A, PI4KB, PTGER4, TLR4, PDSS1, CD209, SCYL1, DNASE1, TLR7, IL6, ACCS, CXCL10, EPX, OCLN, F2RL1, LYZ, IL17RD, CSF2, NPS, AQP5, S100A7, PRKRA, MMP7,
HTRA3, FLNA, CXCL13, PDCD1LG2, IL32, OXR1, VAT1, CRP, HMGB1, CXCL6, MYD88, ALB, FPR3, IL33R, CDH1, VLDLR, CAND1, AQP11, RYBP, CCL26, ELANE, TTL, TDP2, CD8A, NPW,
PTGS2, ARHGAP26, OR10K2, CLDN1, ST6GAL1, SCGB1D2, RORC, HPGDS, CLDN7, CCL5, CPA3, CYP11A1, IRAK4, CCL24, OLFML3, LAMB1, ZCCHC7, SIGLEC8, IDO1, MMP1, CD163, CCL4L2, ADGRE1, FBXO11, TBX21,
CCL4L1, MUC4, EBI3, CPA4, CAMP, KCNQ5, BET1, SPINK5, DMBT1, RAG1, TRPV1, FPR2, SYK, RIGI, CLC, MMP8, PCBP2, TRPM5, SCGB3A2, DNAJC16, DEFB103A, IL17RB, TIMP4, IL33, SELL,
PRTN3, CCL20, YBX2, TBXA2R, TRPV4, RXRB, EYA4, PDZD4, OAZ1, MUC2, ANO1, DEFB103B, IL17A, SCGB3A1, IL1A, GNAT3, AQP3, IFNL2, PLEKHG5, RPLP0, IL22, CCL23, TSC22D3, EPRS1, AP2B1,
CHI3L1, TARBP2, CCL18, POMC, NCF2, IL13RA1, CCL2, SCGB1D1, CCR3, LDLR, PDZD11, PFAS, SCGB2A1, SLPI, IFNA1, IL17C, CELA2A, PPP1R9B, SOCS3, CD55, DNAI1, IL13, NDUFB8, IFITM3, BMP3,
FRMD6, KRT84, BMP5, LGALS7B, NCAM1, AQP7, NELFCD, STAT6, CDSN, TJP1, ATP12A, ATP4A, LY96, DNAH5, NAAA, CD1C, ZFYVE9, NRP1, ARHGDIB, NT5C2, STAT3, SCGB2A2, CLCA4, USP9X, SCRT1,
CXCL9, PTGES, CCL25, AICDA, NR1I2, SOAT1, CFP, NFATC2, ACAT1, TNFRSF13B, CD248, NGDN, IGH, TNFSF13B, GM2A, SFTPA1, TFRC, SLC5A8, MAZ, CNTLN, SPP1, BMP1, CXCR3, TAPBP

Set: common cold
An upper respiratory tract disease which involves inflammation of the mucous membranes of the nose, throat, eyes, and eustachian tubes with watery then purulent discharge. This is an acute contagious disease caused by rhinoviruses, human parainfluenza viruses, human respiratory syncytial virus, influenza viruses, adenoviruses, enteroviruses, or metapneumovirus. (Human Disease Ontology, DOID_10459)
